COMPARTMENTS Text-mining Protein Localization Evidence Scores
Organism: Homo sapiens
Source: Harmonizome
gene-cellular compartment co-occurrence scores from text-mining biomedical abstracts

## tea1 cell-end complex
A high molecular weight complex characterized in S. pombe containing the cell-end anchoring protein Tea1. This complex is transported to the cell ends by microtubules and is involved in bipolar growth and the maintennce of normal cell polarity. (Gene Ontology, GO_0031500)
Genes: MAST4, DYRK1A

## dsl1p complex
A multisubunit tethering complex, i.e. a protein complex involved in mediating the initial interaction between vesicles and the membranes with which they fuse, that is involved in trafficking from the Golgi apparatus to the ER. In Saccharomyces cerevisiae the Dsl1p complex contains Dsl1p, Tip20p, and Sec39p. (Gene Ontology, GO_0070939)
Genes: COG4, PMM2

## nucleus-vacuole junction
An organelle membrane contact site formed between the vacuole membrane and the outer nuclear membrane. In S. cerevisiae these contacts are mediated through direct physical interaction between Vac8p and Nvj1p. (Gene Ontology, GO_0071561)
Genes: OSBP, ATG7, PLEK, ANK1, NES

## methane monooxygenase complex
A protein complex that possesses methane monooxygenase activity; dimeric and trimeric complexes have been characterized. (Gene Ontology, GO_0015050)
Genes: GPR162

## smooth septate junction
A septate junction that lacks the regular arrays of electron-dense septae found in pleated septate junctions. (Gene Ontology, GO_0005920)
Genes: MIP, ANK1, CTSC, VCL

## laminin-7 complex
A laminin complex composed of alpha3, beta2 and gamma1 polypeptide chains. (Gene Ontology, GO_0005612)
Genes: LAMB2, NID1, COL17A1

## bim-bcl-2 complex
A heterodimeric protein complex consisting of BIM and BCL-2, members of the Bcl-2 family of anti- and proapoptotic regulators. (Gene Ontology, GO_0097141)
Genes: BCL2L11, CD68

## guanyl-nucleotide exchange factor complex
A protein complex that stimulates the exchange of guanyl nucleotides associated with a GTPase. (Gene Ontology, GO_0032045)
Genes: VPS52

## smooth endoplasmic reticulum lumen
The volume enclosed by the membranes of the smooth endoplasmic reticulum. (Gene Ontology, GO_0048238)
Genes: MTTP, ITPR1, APOB, RYR1

## delta1 complex
A protein complex that consists of homodimer of the Notch ligand Delta1. (Gene Ontology, GO_0070763)
Genes: PLCD1, DLL1, OXTR, TGM2

## iga immunoglobulin complex, circulating
A protein complex composed of two identical immunoglobulin heavy chains of an IgA isotype and two identical immunoglobulin light chains, held together by disulfide bonds, sometimes complexed with J chain or J chain and secretory component, and present in the extracellular space, in mucosal areas or other tissues, or circulating in the blood or lymph. (Gene Ontology, GO_0071746)
Genes: CD79A

## doa10p ubiquitin ligase complex
A multiprotein complex that recognizes and ubiquitinates membrane proteins with misfolded cytosolic domains during ER-associated protein degradation (ERAD). In S. cerevisiae, this complex contains the ubiquitin ligase Ssm4p/Doa10p. (Gene Ontology, GO_0000837)
Genes: HSPA4

## telomerase catalytic core complex
The minimal catalytic core of telomerase is a ribonucleoprotein complex composed of a catalytic reverse transcriptase subunit and an RNA subunit that provides the template for telomeric DNA addition. (Gene Ontology, GO_0000333)
Genes: TERT

## melanosome lumen
The volume enclosed by the melanosome membrane. (Gene Ontology, GO_0034493)
Genes: PMEL

## nucleotide-excision repair factor 3 complex
One of several protein complexes involved in nucleotide-excision repair; possesses endodeoxynuclease and DNA helicase activities. In S. cerevisiae, it is composed of Rad2p and the core TFIIH-Ssl2p complex (core TFIIH is composed of Rad3p, Tfb1p, Tfb2p, Ssl1p, Tfb4p and Tfb5p. Note that Ssl2p is also called Rad25p). (Gene Ontology, GO_0000112)
Genes: ERCC5, FEN1

## egasyn-beta-glucuronidase complex
A protein complex that contains beta-glucuronidase and the carboxyl esterase egasyn; formation of the complex causes beta-glucuronidase to be retained in the endoplasmic reticulum. (Gene Ontology, GO_0070385)
Genes: CES1, GUSB, CELSR3, BCHE, ACHE

## chloroplast intermembrane space
The region between the inner and outer lipid bilayers of a chloroplast envelope. (Gene Ontology, GO_0031972)
Genes: DGKQ, DGKA

## exomer complex
A protein complex that forms a coat structure on vesicles involved in exocytosis of proteins from the trans-Golgi network to the cell surface; in Saccharomyces, the complex contains Chs5p, Chs6p, and Chs6p paralogues. (Gene Ontology, GO_0034044)
Genes: RER1, ARF1, NUMB, GOLPH3

## phosphatidylinositol 3-kinase complex, class iii, type ii
A class III phosphatidylinositol 3-kinase complex that is involved in vacuolar protein sorting (VPS) via endosomes. In budding yeast, this complex consists of Vps30p, Vps34p, Vps38 and Vps15p. (Gene Ontology, GO_0034272)
Genes: PIK3C3

## microneme membrane
The lipid bilayer surrounding a microneme. (Gene Ontology, GO_0033163)
Genes: VWF

## cytosolic trna wobble base thiouridylase complex
A complex of two proteins involved in the thiolation of U34 in glutamate, lysine, and glutamine tRNAs of eukaryotes. (Gene Ontology, GO_0002144)
Genes: SATB1

## virus tail, tube
The internal tube of the contractile tails of some viruses. The virus tail tube is the channel for DNA ejection into the host cytoplasm. (Gene Ontology, GO_0098026)
Genes: GP5, CD151

## ige immunoglobulin complex, circulating
A protein complex composed of two identical immunoglobulin heavy chains of the IgE isotype and two identical immunoglobulin light chains, held together by disulfide bonds, and present in the extracellular space, in mucosal areas or other tissues, or circulating in the blood or lymph. (Gene Ontology, GO_0071743)
Genes: IGHE

## acidocalcisome membrane
The lipid bilayer surrounding an acidocalcisome. (Gene Ontology, GO_0033102)
Genes: DNAH8

## chloroplast photosystem i
Photosystem located in the chloroplast that functions as a light-dependent plastocyanin-ferredoxin oxidoreductase, transferring electrons from plastocyanin to ferredoxin. An example of this is found in Arabidopsis thaliana. (Gene Ontology, GO_0030093)
Genes: SIX2, NOD2

## etioplast envelope
The double lipid bilayer enclosing the etioplast and separating its contents from the rest of the cytoplasm; includes the intermembrane space. (Gene Ontology, GO_0034425)
Genes: DECR1, LATS1, PPOX, YME1L1, GSR

## chlorosome envelope
The structure, composed of a monolayer of glycolipids with embedded proteins, that encloses the pigments and other contents of the chlorosome. (Gene Ontology, GO_0033105)
Genes: FDX1

## isw1 complex
A protein complex that contains an Isw1 subunit from the ISWI-family of ATPases and acts to modify chromatin structure. (Gene Ontology, GO_0016587)
Genes: CHD1

## tripartite atp-independent periplasmic transporter complex
A complex consisting of two membrane proteins and one extracytoplasmic solute receptor. Such transporters transport a variety of substrates without direct ATP power, instead using energy from ion gradients. (Gene Ontology, GO_0031317)
Genes: SACK1H, DCT, C1QTNF5, TPR, MET

## lewy body corona
The periphery of a Lewy body. In Parkinson's disease, it contains spherical accumulations of filaments arranged in a loose, radiating array. (Gene Ontology, GO_1990038)
Genes: NEFM, NEFH

